Transcription factor: SEBOX (SEBOX homeobox)
Species: Homo sapiens
Database: ChEA3 tissue library, hematopoietic
Content: genes co-expressed with the factor in samples of this tissue

Co-expressed genes (300):
RP11-515C16.7, DEFB123, MPC1L, HNRNPA1P37, RP11-379J13.1, RP11-268P4.2, RNF138P1, AC000111.4, RP11-548K12.5, FRG2FP, AC073135.3, RP4-736I12.1, FUNDC1, TLL1, MTCL3, TUBA5P, TEX47, HMGB3P4, COX6CP6, RP11-1081L13.3, OR10D5P, ST13P14, RNF138, NAA10, AC079355.1,
ECPAS, CDYL2, CCS, ZNF800, OR11H13P, PRDM4, SHQ1, ATOH7, YBX1P6, RHOT1P3, FRG2LP, GAPDHP24, OR10AG1, SP100, H2ACP1, NLRP2B, TAF5, IL20RB, RPSAP40, SNRPBP1, VDAC1, HMGB1P18, TEX11, MIGA1, FRG2DP,
MGLL, KNOP1P4, RP11-468N14.1, ABTB3, TIAM2, WDR27, CARS2, KNOP1, RPS4XP10, PIP5K1A, HMGB1P12, AC104651.3, PDSS1P1, FNDC3A, CCDC162P, OFD1P6Y, MRPS31P5, UMOD, ERH, ZCCHC9, RP11-204E4.4, DSTYK, ANKRD18A, CLEC4C, ATP5MFP3,
ABRAXAS1, EXOSC1, GP5, RP11-548K12.3, POM121C, CHEK2, SH2D4A, RP11-536C10.1, DOP1B, PCBP2P1, RP11-366M4.15, PNPT1P1, SLX9P1, PIK3R3, MUC20, DBNDD1, MRPS21P3, OR7M1P, RP11-17E4.1, CH507-9B2.5, H2AC12, ZBTB10, RP11-192N10.2, GDF5-AS1, SNAP23,
PML, SERP1, U51561.1, TMEM178B, CLEC12A, ZBTB16, VAMP8, AMDHD1, IFNA13, CENPB, VCX3B, UPB1, AC093166.2, KMT5C, REV1, KB-1073A2.1, RP1-37N7.6, TRAPPC12, AC005178.1, OR5AW1P, GHC-1077H7.2, RPL37P25, LIN7A, RP11-568G11.5, ZNF496,
ELK1P1, KRTAP15-1, ETDB, RP11-541H12.1, ZNF646, CTD-2282P23.1, EVPL, AC002523.1, DUX4L31, TRIM27, PPP2R3C, IFNA1, ZNF319, KRIT1, PAWR, LINC03041, RP11-129H15.1, RP11-757O6.4, PEX13, LRP12, H3C2, RP11-370B6.1, CNNM2, RP11-368J22.2, VPS54,
H3C11, MS4A4E, TRBV12-1, RNF152P1, RP11-392E22.9, AL589743.1, MFRP, OR6L2P, H2AC21, PRR9, GAPDHP37, CICP16, TDG, H2AC13, TMEM39A, GPHA2, METTL21AP1, H2AC8, GEMIN2, HSPA13, RP11-927P21.6, PDILT, PPFIA1, RP11-290L1.6, ATP5MGL,
MMP13, CNN2P7, RIMBP3, COX6CP15, BLTP2, RNF114, H3C15, H3C14, FAM50A, H2BC18, SNX19, RSBN1L, RP11-173E2.1, RP11-459O16.7, RP11-174F8.1, DCC, ISX, RP11-788A1.1, CDCA4P4, RPL38P3, POLR3E, TYRO3P, PPHLN1, ZNF585A, ARMC3,
PTCD1, MDN1, MUSK, NEIL3, CDHR5, PCDHGB9P, RCC2P3, EMILIN2, UBR4, RP11-767L7.2, RP11-261C10.7, RPS20P22, H2AC4, H1-3, GNB5, H4C8, NRSN1, H2AC18, RP11-578F21.1, NCR3LG1, RP4-714D9.4, H4C13, DYNC1H1, AC007326.1, TOB2P1,
MCEE, PTX4, H2AC19, ATP6V0E1P3, IMPDH1P11, PRSS40A, PCDHGA5, TNKS2, CTB-152G17.5, OBP2A, ANKRD20A11P, H3C12, H2AC7, H4C11, MTRNR2L8, MARCKSL1P1, H2AC17, ZBTB7A, TARDBP, RP11-15J10.8, RP11-823P9.3, ASNS, RAD50, RP11-1H8.1, ZNF879,
SAFB2, SHROOM1, DBF4B, H1-2, RP11-554D14.5, AC009945.4, NOC4L, DNM1P38, GRM1, VENTXP6, MTURN, AKR1B1P7, HCN1, RP11-96L14.7, RP11-114M5.1, PTPRQ, H2AC16, NPM1P27, TMPPE, RP11-310N16.1, RP11-255A11.4, RNASE3, H4C2, CCDC47, PLCG2,
RP11-146D12.6, RP11-327I22.3, POLR1D, H1-5, KRT8P46, FRYL, PROS2P, PCDHGB2, DMBX1, ACOT11, TOR3A, H2BC5, H4C4, H2BC9, MTOR, PTBP1, AKR7A2P1, H1-4, HUWE1, MCCD1P2, ZYG11A, MAP1LC3C, RP11-629O1.3, INSC, REXO1L12P
